Organism: Xenopus tropicalis
Source: Gene Ontology annotations
Aspect: molecular function
Evidence codes: IBA biological aspect of ancestor; IEA electronic annotation

Genes annotated directly (4):
- lrp5: enables, IEA
- lrp6: enables, IEA
- fzd5: enables, IEA; IBA
- fzd4: enables, IEA; IBA

Genes annotated directly: enables, IBA (5):
fzd8, fzd1, fzd6, fzd2, fzd3

GO term: Wnt receptor activity
Combining with a Wnt protein and transmitting the signal across the plasma membrane to initiate a change in cell activity.
Identifier: GO:0042813
Synonyms: Wnt-activated receptor activity
Parent terms: is a transmembrane signaling receptor activity
